Organism: Homo sapiens
Source: Enrichr library GWAS Catalog 2025
Set type: genes mapped to variants associated with a trait
Resource: https://www.ebi.ac.uk/gwas

Genes (22):
- BTNL2 (butyrophilin like 2)
- CDC25A (cell division cycle 25A)
- CNTN5 (contactin 5)
- EPHA3 (EPH receptor A3)
- EPM2A (EPM2A glucan phosphatase, laforin)
- FRMD3 (FERM domain containing 3)
- ID4 (inhibitor of DNA binding 4)
- MACF1 (microtubule actin crosslinking factor 1)
- MAD2L1 (mitotic arrest deficient 2 like 1)
- MBOAT1 (membrane bound glycerophospholipid O-acyltransferase 1)
- PNLIPRP1 (pancreatic lipase related protein 1)
- PNLIPRP2 (pancreatic lipase related protein 2 (gene/pseudogene))
- PRDM5 (PR/SET domain 5)
- PRKG1 (protein kinase cGMP-dependent 1)
- PTPRD (protein tyrosine phosphatase receptor type D)
- RASEF (RAS and EF-hand domain containing)
- RFPL2 (ret finger protein like 2)
- RGMB (repulsive guidance molecule BMP co-receptor b)
- SATB2 (SATB homeobox 2)
- SLC5A4 (solute carrier family 5 member 4)
- TSBP1 (testis expressed basic protein 1)
- UTRN (utrophin)

Gene set: LONELINESS (MULTIVARIATE ANALYSIS)
